# regulation of protein phosphorylation (GO:0001932)

Organism: Caenorhabditis elegans
Source: WormEnrichr library Coexpression Predicted GO Biological Process 2018
Set type: genes predicted for the term from their co-expression with genes already linked to it

Genes (85):
- hmr-1 (Cadherin-related hmr-1)
- spc-1 (Spectrin alpha chain)
- cbp-1 (Protein cbp-1)
- sdn-1 (Syndecan;putative syndecan)
- snx-27 (Sorting nexin-27)
- zfp-1 (Zinc finger protein zfp-1)
- lin-66 (GATA-type domain-containing protein)
- ebax-1 (SWIM-type domain-containing protein)
- pbrm-1 (Bromo domain-containing protein;HMG box domain-containing protein)
- tam-1 (RING-type domain-containing protein)
- mab-20 (Semaphorin-2A)
- rbr-2 (Lysine-specific demethylase rbr-2)
- nsy-1 (Mitogen-activated protein kinase kinase kinase nsy-1;mitogen-activated protein kinase kinase kinase)
- vab-1 (Ephrin receptor 1)
- atg-2 (Autophagy-related protein 2)
- sur-2 (Mediator of RNA polymerase II transcription subunit 23)
- csk-1 (Serine-threonine/tyrosine-protein kinase catalytic domain-containing protein;Tyrosine-protein kinase csk-1)
- dpy-22 (Mediator of RNA polymerase II transcription subunit 12)
- set-16 (PHD-type domain-containing protein)
- dsh-1 (DiSHevelled related)
- mtm-3 (Phosphatidylinositol-3,5-bisphosphate 3-phosphatase MTMR3)
- coh-1 (Rad21/Rec8-like protein C-terminal eukaryotic domain-containing protein;Rad21_Rec8 domain-containing protein)
- pkn-1 (protein kinase C)
- epc-1 (Enhancer of polycomb-like protein)
- ain-2 (ALG-1)
- dpy-27 (Chromosome condensation protein dpy-27)
- unc-26 (Synaptojanin)
- let-19 (Mediator of RNA polymerase II transcription subunit 13)
- dct-1 (NIP3 homolog)
- sea-2 (Signal element on autosome protein 2)
- nurf-1 (Bromo domain-containing protein;Bromodomain-containing protein;DDT domain-containing protein;Nucleosome-remodeling factor subunit NURF301;Nucleosome-remodeling factor subunit NURF301-like)
- sdc-3 (Zinc finger protein sdc-3)
- ags-3 (Activator of G protein signaling;TPR_REGION domain-containing protein;Tetratricopeptide repeat protein 28)
- let-607 (CREB-H transcription factor homolog let-607)
- bet-1 (Bromodomain-containing protein bet-1)
- bug-1 (EGF-like domain-containing protein)
- cdc-14 (Tyrosine-protein phosphatase cdc-14)
- ogt-1 (UDP-N-acetylglucosamine--peptide N-acetylglucosaminyltransferase;protein O-GlcNAc transferase)
- madd-2 (E3 ubiquitin-protein ligase TRIM9)
- apb-1 (AP complex subunit beta)
- ptp-3 (Tyrosine-protein phosphatase Lar-like;protein-tyrosine-phosphatase)
- pmk-1 (Mitogen-activated protein kinase pmk-1)
- myrf-2 (Myelin regulatory factor homolog 2, N-terminal)
- afd-1 (Afadin;FHA domain-containing protein;PDZ domain-containing protein)
- gsp-2 (Serine/threonine-protein phosphatase PP1-beta)
- daf-1 (Cell surface receptor daf-1)
- cnt-2 (Arf-GAP with ANK repeat and PH domain-containing protein cnt-2)
- lit-1 (Serine/threonine kinase NLK)
- unc-73 (CRAL-TRIO domain-containing protein;DH domain-containing protein;Rho guanine nucleotide exchange factor 26;Triple functional domain protein)
- tol-1 (TIR domain-containing protein)
- sax-3 (Protein sax-3)
- spat-3 (E3 ubiquitin-protein ligase RING2 homolog spat-3)
- sup-37 (C2H2-type domain-containing protein)
- egl-27 (Egg-laying defective protein 27;GATA-type domain-containing protein)
- jmjd-2 (Lysine-specific demethylase 4)
- pmk-2 (Mitogen-activated protein kinase pmk-2;mitogen-activated protein kinase)
- unc-70 (Spectrin beta chain)
- nhr-49 (NR LBD domain-containing protein;Nuclear hormone receptor family member nhr-49)
- pac-1 (GTPase-activating protein pac-1;PH domain-containing protein;Rho-GAP domain-containing protein)
- sor-1 (Sop-2-related protein 1)
- gei-4 (BZIP domain-containing protein)
- mbk-2 (Dual specificity tyrosine-phosphorylation-regulated kinase mbk-2)
- ksr-1 (Kinase suppressor of Ras A)
- ldb-1 (LIM domain-binding protein 1;LIM interaction domain-containing protein)
- sax-7 (Fibronectin type-III domain-containing protein;Neuroglian)
- ten-1 (EGF-like domain-containing protein;Teneurin-1;Tox-GHH domain-containing protein)
- unc-84 (Nuclear migration and anchoring protein unc-84)
- lsy-12 (Histone acetyltransferase lsy-12)
- let-526 (ARID domain-containing protein)
- sop-2 (Polycomb protein sop-2;SAM domain-containing protein)
- xpo-1 (Exportin-1 C-terminal domain-containing protein;Importin N-terminal domain-containing protein)
- magi-1 (Guanylate kinase;Membrane-associated guanylate kinase, WW and PDZ domain-containing protein 2;PDZ domain-containing protein)
- asd-1 (RRM domain-containing protein)
- puf-9 (PUM-HD domain-containing protein)
- cls-3 (Protein CLASP-3)
- daf-3 (Smad protein daf-3)
- mml-1 (BHLH domain-containing protein;Protein WBSCR14 homolog)
- lgl-1 (Lethal giant larvae homologue 2 domain-containing protein)
- osm-3 (Osmotic avoidance abnormal protein 3)
- wnk-1 (Serine/threonine-protein kinase WNK)
- lin-59 (putative histone-lysine N-methyltransferase lin-59)
- daf-19 (RFX-like transcription factor daf-19)
- C33A11.2 (Aa_trans domain-containing protein)
- atf-7 (Transcription factor atf-7)
- sma-9 (Transcription factor sma-9)
